SRCIN1 (Homo sapiens): relations recorded in curated interaction databases

SRCIN1 interacts with ABL1 (BioGRID) [PMID 23383002]; BCAR1 (IntAct/BioGRID/HPRD) [PMID 14657239]; BCAS4 (IntAct/BioGRID) [PMID 26186194, 28514442, 33961781]; BRK1 (BioGRID) [PMID 33961781]; CDH1 (BioGRID) [PMID 25468996]; CEP192 (IntAct) [PMID 35709258]; CKAP5 (BioGRID) [PMID 26344197]; CRK (BioGRID/HPRD) [PMID 14657239]; CSK (IntAct/BioGRID) [PMID 17525734, 23383002]; CTNNA1 (BioGRID) [PMID 34079125]; CTNNB1 (BioGRID) [PMID 34079125]; CUL4A (BioGRID) [PMID 32235678]; ESR2 (BioGRID) [PMID 29509190]; FBXO7 (BioGRID) [PMID 27503909]; GPM6A (BioGRID) [PMID 33961781]; HNRNPL (BioGRID) [PMID 28611215]; KRT40 (BioGRID) [PMID 33961781]; LITAF (IntAct) [PMID 32814053]; MAPT (IntAct) [PMID 35063084]; MIF (BioGRID) [PMID 35271311]; NUFIP1 (IntAct/BioGRID) [PMID 26186194, 28514442, 33961781]; PRNP (BioGRID) [PMID 36543142]; RIGI (BioGRID) [PMID 32513696]; SNAP25 (BioGRID/HPRD) [PMID 10625663]; SORBS3 (BioGRID) [PMID 18662323].
SRCIN1 interacts with SRC (IntAct/BioGRID) [PMID 17525734]; SYP (BioGRID) [PMID 18662323].